Organism: Homo sapiens
Source: Human Phenotype Ontology gene annotations

Genes with this phenotype in their diseases (1):
- GLYCTK (glycerate kinase): D-glyceric aciduria (OMIM:220120, 1/1)

Phenotype: Elevated CSF D-glyceric acid concentration
The concentration of D-carboxylic acid in the cerebrospinal fluid (CSF) is above the upper limit of normal.
Identifier: HP:6000372
Synonyms: D-glyceric acid high in CSF
Parent terms: is a Abnormal CSF carboxylic acid concentration
